Compound: amprenavir
Species: Homo sapiens
Database: DSigDB
Evidence: approved drug, PubChem bioassay activity

Targets (3):
- CTSD (cathepsin D): IC50 15.2 uM
- CYP3A4 (cytochrome P450 family 3 subfamily A member 4): Ki 0.37 uM; IC50 1.0 uM
- TBXAS1 (thromboxane A synthase 1): IC50 6.727 uM
